# ZNF606 (zinc finger protein 606)

Organism: Homo sapiens
Source: ChEA3 tissue library, urinary
Content: genes co-expressed with the factor in samples of this tissue

Co-expressed genes (300):
ZNF329, ZNF677, ZNF397, ZNF814, BMPR1A, ZNF431, ABI2, MPV17L, TFDP2, AGO3, N4BP2L2, IFT81, ZNF789, ZNF891, TMEM67, CTD-2245F17.3, TSPYL3, ZNF587, ZNF8, ZNF549, GTF2IRD2, PBOV1, NCBP3, ZNF559, NRDE2,
ZNF320, ZNF557, LRIG2, USP8, PCBD2, ZNF548, ZNF264, TYW5, ZNF506, KRABD2, ARIH1, TTYH1, ZNF763, MAPKAPK5, ZNF568, ZNF844, ZNF136, TVP23C, ZNF514, ZNF7, SLC60A2, SCAI, ZNF793, RSPH3, GABPB2,
ZBTB8A, GATAD1, CNKSR3, THAP6, FAM227A, RILPL1, AC074141.3, IRGQ, ZNF713, ZBTB25, SMAD2, FBXL20, ARPIN, DZANK1, ZNF599, KIAA1958, GPALPP1, MED17, ZNF17, WDR73, ZNF382, YIPF4, DRC8, CACNA1A, MED28,
MDM4, ZNF605, ZFP14, BTBD18, HEMK1, ZNF660, CENATAC, DDX17, SUZ12P1, MTPAP, TRIM52, TOR1AIP2, ZNF253, POLR2J3, ZNF268, ZNF610, ZNF26, SUDS3, TMEM68, TAS2R3, ZNF829, ZNF250, NBR2, ZNF726, ZNF714,
BCLAF3, C6orf163, ZNF383, C9orf85, SCAND2P, AVIL, TMEM170A, C17orf75, TSPAN10, RBM23, CHST12, RABL2B, SBF2, ZNF445, EPB41L4A, ZC3H14, C3orf70, MSS51, TRMT10B, NKTR, DPH6, ZNF84, YWHAQP5, IZUMO1, ZNF551,
CTD-2026D20.3, ZSCAN2, LINC02210, GPRASP3, FARP1, HERC4, OR1AB1P, SPRYD4, SLC35E3, KANSL1, ZNF766, TSPAN31, EXOSC6, RP11-229P13.2, LA16C-431H6.6, ZNF20, SENP6, NPIPB4, GMEB1, TAS2R4, DNAL1, AC083899.1, RP5-961K14.2, HMGB3P21, SETDB2,
RP11-437B10.1, VPS53, ARL17B, PAPOLG, DAPK2, ZNF674, NANOG, PROX2, NSUN5P1, IDO2, ZNF101, RP11-606M12.1, AC110926.4, ZNF738, ZNF615, ING5, RPL21P135, RPP14, IAPP, ESCO1, TRAPPC2, GREB1, BCAS4, RP11-333E13.4, NEK9,
RPAIN, ZNF70, UBAP1L, GOSR1, POM121L7P, RPS6KA5, CABP4, GRM6, RP11-648O15.1, RP11-597G23.1, CERS5, ZNF708, PCDHB11, SMIM7, MORN3, PLA2G2C, FUT2BP, EIF3EP2, ORC4, AC111200.2, ANKDD1A, RBM28, AC073551.1, COG8, HINFP,
AC006509.7, DPY19L4, AL360294.1, ZNF765, ZBTB8B, ZNF570, AMD1P4, AP5S1, SLC25A16, PCSK7, CEP43, TNFRSF9, SRMP2, C2orf68, RP5-859M6.1, PLCXD1, AC016712.1, ZNF429, TCEANC, CCDC38, RBM5, ST3GAL2, TLCD2, RPS20P22, TTLL10,
OPA3, ZNF785, RPL7AP2, TM2D1, GCM1, ZNF283, DSTYK, DUSP28, NOL9, KAT7, CTD-2540L5.9, BMS1P1, C3orf62, HEATR9, SPATA31C1, TAF8, AC009967.3, EFCAB11, MYL10, GNAI3, UBN2, SPACA7, PIAS2, CTC-559E9.6, ZNF776,
RP11-347J14.4, SLC36A3, PSPN, PUS10, CA5A, COX6B2, TRIM13, CATSPER2, RAD51D, HIF1AN, C15orf40, AC005176.2, TRIM59, TMC1, GK5, METTL2B, SAR1B, AC068044.1, RP11-1016B18.1, RP11-444E17.6, POMT2, PLEKHH1, RP11-34P1.1, NPAP1P2, TSLIG3C,
FCAR, ARHGAP42P4, PCDHA10, CBFA2T2, FRRS1L, KCNK6, TRPC5, VTI1A, KCNJ14, PNLIPP1, KLK10, MAP3K12, ZNF639, METTL16, RP11-226E21.4, TRIM72, AC010287.1, ZNF207, MTND2P12, C2orf80, PAAF1, ATP6V0A2, RSPH10B2, DNAJC24, PRR27
